Organism: Mus musculus
Source: Mouse Genome Informatics, Mammalian Phenotype annotations of single-gene genotypes

Genes whose perturbation gives this phenotype (10):
- Fga (fibrinogen alpha chain): Fga<tm1Jld>/Fga<tm1Jld> PMID:7649481
- Zfp36l2 (zinc finger protein 36, C3H type-like 2): Zfp36l2<tm2Pjb>/Zfp36l2<tm2Pjb> PMID:19633199
- Lztr1 (leucine-zipper-like transcriptional regulator, 1): Lztr1<em1Tumg>/Lztr1<em1Tumg> PMID:39352760; Lztr1<em2Tumg>/Lztr1<+> PMID:39352760
- Arhgap31 (Rho GTPase activating protein 31): Arhgap31<tm1.2Itl>/Arhgap31<tm1.2Itl> PMID:27270835
- Fras1 (Fraser extracellular matrix complex subunit 1): Fras1<bfb>/Fras1<bfb> PMID:24143185
- F2 (coagulation factor II): F2<tm2Jld>/F2<tm2Jld> PMID:21436072
- Vkorc1 (vitamin K epoxide reductase complex, subunit 1): Vkorc1<tm1.1Jobg>/Vkorc1<tm1.1Jobg> PMID:19492146
- Itga2b (integrin alpha 2b): Itga2b<tm1Tlr>/Itga2b<tm1Tlr> PMID:10942384
- Plxnd1 (plexin D1): Plxnd1<em1Zho>/Plxnd1<em1Zho> PMID:34791216
- F13a1 (coagulation factor XIII, A1 subunit): F13a1<tm1Gdi>/F13a1<tm1Gdi> PMID:12529747

Phenotype: subcutaneous hemorrhage
bleeding below the skin
Identifier: MP:0031152
Synonyms: bleeding underneath the skin; subcutaneous bleeding; subcutaneous haemorrhage
Parent terms: is a internal hemorrhage; is a abnormal skin adnexa physiology
